Gene list: PMC9434399-Table 3.xlsx-Table X0009 S3 Sig up-regulated-SYMBOL
Species: Homo sapiens
Database: Enrichr library Rummagene signatures
Study: PMC9434399
Set type: gene sets mined from supplementary tables of open-access papers
Resource: https://rummagene.com/

Labelled up (909):
TMEM50B, MFAP3, RPL31, ADIPOR1, PKD2L2, KDM1A, ABHD4, RHOBTB2, USP46, HSPA8, MPP1, BRCC3, FAM114A2, NUDT2, PRDX1, PHF3, KIF11, CREB3, SEMA3A, DNAJA1, BTRC, OPTN, ARFGEF1, FAM90A2P, SEC23A,
PPIP5K2, TFB1M, MICU1, SLC35A2, AGO3, IRAK4, BAG2, IFNGR1, YIPF5, HOXD3, RBM34, ADAT1, UEVLD, AK2, PKN2, OAZ3, LRIF1, PRELID3B, NAP1L3, ENSA, DCPH1, ENOX2, REEP1, USP33, SLC38A4,
TIPRL, TOR1A, ATP6V1H, FXYD1, SELENOT, RPAP3, PLK2, SREK1IP1, MCTS1, RNF121, MFAP2, BAMBI, ARG2, STOML2, EIF2B3, SESN1, SNIP1, EPS8L2, CCNG2, KIR2DS5, RPF1, SAYSD1, TXLNG, MED9, FZD4,
INTS5, APPL2, OXSR1, FAM149B1, SOWAHC, EXOC2, ASAP1, RNF139, PRKCQ, DUS4L, SEC13, LAMTOR3, PHEX, NFE2L3, SAC3D1, SMAD1, ICMT, PDAP1, FBN1, DCAF10, CERS6, SC5D, HSPA4L, VCAN, IFI30,
TRIM68, UCHL3, RPL3, TRIP12, DHRS3, ZNF189, SMPDL3A, RPS6KC1, SLC31A1, APOBEC3F, ROR1, NFYA, COPS3, SERPINF1, VGLL3, PCBP1, CDCA3, STIP1, WARS2, DYRK3, PROCR, AGL, CXCL2, RPS6KA1, IRX5,
SHTN1, PCTP, PUS7L, MCAM, ABTB2, HSDL2, NMD3, KLHL9, PHTF2, MOCS2, ARMC1, KIR2DL1, RNF141, ARIH1, ERG28, EIF3I, PTCD2, PIN4, KIR2DS3, CHPT1, BMP2K, KIR3DL1, MRPL49, DDOST, TSPAN6,
LRP12, SEZ6L2, ZNF558, RAB40AL, AMOT, SAV1, KIF3B, SENP2, ZZZ3, GTF2B, ATP10D, PCYT1A, CSTB, FBXO22, EXPH5, SERINC1, SOAT1, ZNF148, PCMT1, RAG1, CEPT1, AGPS, MOSPD2, VLDLR, SYNE2,
HS2ST1, CYB5R4, ARL4D, NEK7, TSR1, MAPK1, PPDPF, KIF18A, LARP7, LOX, MYO1C, HPRT1, ZNHIT6, SCAPER, RAI14, STK3, FAM90A22, GSTM3, RBM15, ADO, ARHGAP5, GIN1, RARS1, PRKAR2A, TKT,
PSMA5, DNTTIP2, SMPD1, RTP4, TRIM44, NCOA4, NCAPD2, AKIRIN1, PANK3, FIG4, ZNF281, DCPS, FECH, SKA1, CSRP2, IPPK, ABHD6, USP25, TAX1BP1, TDP1, HEATR1, FAF2, NPAT, CTBS, ALDH18A1,
BCL7B, BICRAL, FAM90A26, SHMT1, NABP1, NSD1, DCLRE1B, PSMB8, PSMA1, AVL9, MAD2L1, KIR2DL2, IQGAP2, GOSR2, LAMP3, NEU1, TTC3, SLC31A2, UTP11, SLCO5A1, G3BP2, CCNE2, SHQ1, C1QL1, MEGF9,
C2CD2, DNAJB4, SNTA1, FOXO1, EVI5, DARS2, NDUFAF1, TSPAN1, ZNF136, KIR2DS4, CCND3, FAM90A1, FAM204A, PDLIM5, TLK1, SVEP1, MMACHC, GPD2, CCDC28A, TAB2, GLRB, MAGT1, NAALAD2, LRRC42, RSF1,
CEMIP2, MED6, TNFRSF1B, NR1D2, ERC1, WIPI1, SLC35A3, GFOD1, CNN3, LRRC8D, AGPAT1, SGMS1, TBC1D22B, NOL3, LDB2, KLRC1, DIPK1A, MDH1, ASH2L, ZNF670, DYNC1I1, SSR3, RPL3L, NEK1, ETFA,
BEX4, PDK1, RNGTT, TMEM135, FOXN3, IGBP1C, NDUFAF4, ORC3, RMND1, FAT4, SEL1L, KLHDC8A, ITGB3BP, GTF2H3, PNPO, PNRC1, RAP2C, STX5, ETFDH, BRF2, CRK, CBR1, SLC35D2, S100A2, INPP4B,
NUCB2, VAMP5, RIT1, RRAGD, HSPA13, RPS14, MNMIP1, SCPEP1, MRPS17, RTCA, CXCL3, SNRPC, APOBEC3B, ASTN2, IARS2, FEN1, CHAF1B, EAF2, OGFRL1, RASA2, RPAP2, SPAST, APOLD1, PSMA3, ZNHIT3,
PPP6R3, ILRUN, GULP1, SMYD3, NDNF, H2BC5, SLITRK2, DIXDC1, CDC14C, EI24, MAPK9, TMCC1, CENPQ, IRF2, PDE4DIP, CXCL1, ATP7A, PBLD, ABRAXAS2, ASPHD1, FADD, WASF2, APOBEC3H, POLR2L, LSM2,
CAPRIN1, CREBL2, NAT1, HLCS, FAM90A24, DAAM2, TXNL4B, ARNT, CDCA8, HDAC1, KIR3DL3, FAM90A8, SLC30A4, RABGGTB, ATP5PB, PARG, F2RL1, STT3A, TTI2, GPHN, NCBP1, SDHD, MED14, LIMD1, EMC2,
RNF32, RALGAPB, LIN7A, LNPEP, ZBTB18, ARL6IP5, FUT4, SH3BGR, TARS1, PSMD10, MAN2A1, STC2, TPD52, RFWD3, YKT6, ITGA2, KLRC4, ENPP4, RDX, FAM90A9, MINAR1, NEIL3, FAM90A23, RAB40A, PHLPP2,
CUL2, FAH, BUB3, CEP97, HYI, KAT6B, TRIM14, STARD5, FKBPL, GNAI3, ZMYM1, MIS18BP1, PSMG1, NECAP2, EXT1, RAB4A, FAM90A16, PAPSS2, DUSP11, NUDT6, EFEMP1, HMBOX1, FOSL1, MXI1, RIDA,
RAB31, BMS1, POLH, ZFAND3, COPA, STOM, VAMP7, FAM90A15, SMC2, MAP7D3, MELK, SNUPN, PSD3, AGO1, PIGC, TRNAU1AP, EFNA5, TMEM14A, SLC25A10, TIMM17A, TOR1AIP1, AZGP1, TRIM23, OARD1, RPL28,
UBE2C, APOOL, FUBP1, USP6, PIGP, KIR2DL5B, PPP2R5A, UBE2G2, MRPS18B, HCCS, MAGOH, TMCO1, HSP90AB3P, ALDH3A2, CGGBP1, DLG1, INPP1, STX7, OXCT1, RPL11, PSMD12, CMAS, PTP4A1, ZMAT4, USP48,
OSBPL10, AP3B1, IRS1, KIR3DP1, COL5A2, SNX7, HLF, PDPN, B3GALNT1, BRWD1, TFDP2, TUBB, TMEM242, ECHS1, DDX19A, KIR2DL3, TMED5, CDC27, CDK19, BMAL1, RRAS2, GNG5, DDX50, ASF1A, KIR2DS1,
PLEKHA1, ST3GAL4, TRAPPC4, TFDP1, RAD54B, ENY2, KIR2DP1, B3GALT2, MTF2, RAB40B, ABCD3, USP32, MOCS1, HAX1, MAPK8, LIN7C, FAM90A20, EIF2AK3, SMAP1, DLAT, EPRS1, PRPF4, ZNF557, FAM90A27P, NRAS,
S1PR1, TBPL1, GNAI1, FAM20B, SRSF4, PLPP1, SCYL3, PCDH7, KIAA1549L, STK38, SHOC2, HARS2, ATXN7, GPX3, MCM3AP, SPR, GDAP2, P4HB, ULK2, ARCN1, SS18, NRN1, BFAR, MTCP1, RND3,
FXYD3, THAP1, CNOT9, KIR3DS1, JCAD, KIR2DL4, SIRT5, PJA2, NPL, ATG4A, MTAP, MAP3K7, PRR5L, ACYP1, MRPS33, ALKBH1, NIPAL3, PPP2R3B, ATP6V1D, SDC1, VTI1B, ARB2A, UBR7, PDP1, ARPC1B,
SNX19, USP1, ZNF451, KIF14, DLD, MGAT4B, RNF170, OCRL, WFDC2, SZRD1, RRM1, SELENOP, IARS1, FAM90A10, ERLIN2, ZNF124, IGBP1, TWSG1, ARPC1A, RALB, VPS26A, FANCF, DGKG, CASK, GALK1,
ABL2, EPHX2, ENTREP3, HLTF, RRAGA, FAM90A14, GLRX3, ZNF106, MRPL18, ENTPD7, CRYZ, TARS2, CKLF, ACSL1, SP110, CCNG1, SLC36A1, BICD1, CCPG1, RETREG1, SEC23IP, ARHGAP45, CDC6, ZNF593, PI4K2A,
CDKN3, TXN, RANBP2, SRPK1, HADH, FAM90A7, CTH, LHFPL6, DENND4C, GSAP, TANK, KITLG, RGS17, MTX2, FAM90A13, ELOVL1, EXT2, FUT8, GJA1, ZFAND1, SCD, CYB5B, ERP29, ABCC2, NDUFAF7,
SSX2IP, HBS1L, MAP3K20, STK17B, EXOSC4, CASP7, ARSJ, DCLRE1A, ARMCX1, EXOC5, ITGB8, CPEB3, ATF7IP, UTP6, KLHL3, TEX261, AMBRA1, RAB11FIP2, TLR3, RGS20, RRAS, RPL22, G3BP1, LRP4, AP1AR,
CAT, PMCH, HSP90AB1, B3GNT2, TMEM185B, MRPS18C, ZNF365, UBE2W, NRIP1, TRAK2, RPS6, FAM90A12, WTAP, ZDHHC13, CYLD, EDC3, DAPK2, CLTA, ELOVL4, APOBEC3D, PPP1CA, MBNL3, CNNM2, ADORA2B, IFT27,
ADD3, NAPG, KIR3DL2, SRSF8, NAT2, PMCHL2, FN3KRP, NPR3, NMT1, PPIF, OXSM, HEBP1, GPX7, CLP1, LGALS3, FH, MRPS16, AASDHPPT, WDR5B, GTF2H1, TBL1XR1, RAB8B, ANKRD7, CDK18, HAT1,
MYCL, TBCC, FRMD4B, ATF1, GAN, ABHD18, MSL3, RAD51C, CEP85, NRBF2, NRCAM, PSMC3, CD2AP, CFDP1, GLCE, SMG7, CREG1, RCAN3, SYNE1, FAM90A5, APOO, ACP1, BET1, DERL1, PRKDC,
TXNRD1, KCTD7, MRPS15, MSH2, ATG5, DGKB, TSR2, PCYOX1, DRD2, WAPL, GLO1, CDC14B, PMVK, BCAS2, TFDP3, GAREM1, RCHY1, MYCLP1, PFDN2, CHIC2, MRPL17, GNE, LRRC1, RNMT, UBE2J1,
FAM90A18, BACE1, FEM1B, PLEKHB1, AKT3, RIOK2, IGFBP4, MAN1C1, RIMS3, GNG5B, AMIGO2, ERCC6L, MANEA, NUDT21, FZD7, ANP32B, CYB561, MRPS18A, NEDD4, SWAP70, HABP4, TAF12, ECI2, SDHB, EXOSC9,
CCNK, ACOT13, PGD, EIF4EBP2, LSM3, TOLLIP, GGCX, CDV3, SUB1, CCSER2, APOC1, DAAM1, TESK2, HMMR, EFNB2, CLGN, MSH3, XPO7, ANXA7, CDKAL1, SENP5, FBXO21, RAB29, PEX2, ATP6V1C1,
DUSP2, ARL2BP, HNRNPF, ABCD2, MED8, DCTN6, FAM90A17, FAM90A19, GPSM2, GOLGA4, ARHGAP19, PTTG1IP, GDE1, ERO1B, DBP, NINL, APOBEC3G, PLGRKT, MRPL13, DR1, SLC1A5, NOAZFP, CAP2, CCNA2, CHMP1B,
PMCHL1, TIMM8B, RCOR1, CDK1, TAF9B, STIL, ASB8, CSNK2B, CEP55, KIR2DS2, SH3BGRL, NMNAT2, PPA1, HHAT, GTF2A1, CDIP1, C5, MED7, KIR2DL5A, ANGEL1, EFHD1, RASL11B, IER5, SOD2, CAPN5,
IL10RB, TMEM106C, SH3GLB1, TPGS2, FNBP1L, INTS14, MOB1A, MRPL22, ZC2HC1A
